Organism: Homo sapiens
Source: Gene Ontology annotations (part 1 of 3)
Aspect: biological process
Evidence codes: IBA biological aspect of ancestor; IEA electronic annotation; ISS sequence or structural similarity; NAS non-traceable author statement

Genes annotated directly (8):
- SRP14 (signal recognition particle 14): involved in, NAS PMID:34208095
- SRP19 (signal recognition particle 19): involved in, NAS PMID:34208095; IBA
- SRP54 (signal recognition particle 54): involved in, NAS PMID:34208095; ISS
- SRP68 (signal recognition particle 68): involved in, NAS PMID:34208095
- SRP72 (signal recognition particle 72): involved in, NAS PMID:34208095
- SRP9 (signal recognition particle 9): involved in, NAS PMID:34208095
- SRPRA (SRP receptor subunit alpha): involved in, NAS PMID:16439358
- SRPRB (SRP receptor subunit beta): involved in, NAS PMID:16439358

Genes annotated directly: involved in, IEA (156):
ABR-AS1, APTR, BHLHE40-AS1, COPB2-DT, CSTF3-DT, CTTN-DT, DENND6A-DT, ELF2-DT, FTX, GNPNAT1-DT, GOLGA2P5, HDAC11-AS1, HNF1A-AS1, Homo sapiens (human) HSALNT0003391, Homo sapiens (human) HSALNT0174132, Homo sapiens (human) HSALNT0229752, Homo sapiens (human) HSALNT0276967, Homo sapiens (human) HSALNT0278727, Homo sapiens (human) HSALNT0279325, Homo sapiens (human) HSALNT0279326, Homo sapiens (human) HSALNT0279327, Homo sapiens (human) HSALNT0282329, Homo sapiens (human) HSALNT0302832, Homo sapiens (human) HSALNT0317441, Homo sapiens (human) HSALNT0357127,
Homo sapiens (human) HSALNT0388429, Homo sapiens (human) HSALNT0388430, Homo sapiens (human) HSALNT0405161, Homo sapiens (human) Metazoan signal recognition particle RNA (ENSG00000196274.5), Homo sapiens (human) Metazoan signal recognition particle RNA (ENSG00000203411.3), Homo sapiens (human) Metazoan signal recognition particle RNA (ENSG00000203573.4), Homo sapiens (human) Metazoan signal recognition particle RNA (ENSG00000237611.2), Homo sapiens (human) Metazoan signal recognition particle RNA (ENSG00000268154.2), Homo sapiens (human) Metazoan signal recognition particle RNA (ENSG00000273524.1), Homo sapiens (human) Metazoan signal recognition particle RNA (ENSG00000273725.1), Homo sapiens (human) Metazoan signal recognition particle RNA (ENSG00000273846.1), Homo sapiens (human) Metazoan signal recognition particle RNA (ENSG00000273950.1), Homo sapiens (human) Metazoan signal recognition particle RNA (ENSG00000273975.1), Homo sapiens (human) Metazoan signal recognition particle RNA (ENSG00000273979.1), Homo sapiens (human) Metazoan signal recognition particle RNA (ENSG00000273986.1), Homo sapiens (human) Metazoan signal recognition particle RNA (ENSG00000274079.1), Homo sapiens (human) Metazoan signal recognition particle RNA (ENSG00000274135.1), Homo sapiens (human) Metazoan signal recognition particle RNA (ENSG00000274206.1), Homo sapiens (human) Metazoan signal recognition particle RNA (ENSG00000274357.1), Homo sapiens (human) Metazoan signal recognition particle RNA (ENSG00000274660.1), Homo sapiens (human) Metazoan signal recognition particle RNA (ENSG00000274711.1), Homo sapiens (human) Metazoan signal recognition particle RNA (ENSG00000274883.1, ENSG00000275602.1, ENSG00000277055.1), Homo sapiens (human) Metazoan signal recognition particle RNA (ENSG00000275362.1), Homo sapiens (human) Metazoan signal recognition particle RNA (ENSG00000275587.1, ENSG00000278770.1), Homo sapiens (human) Metazoan signal recognition particle RNA (ENSG00000275680.1),
Homo sapiens (human) Metazoan signal recognition particle RNA (ENSG00000275696.1), Homo sapiens (human) Metazoan signal recognition particle RNA (ENSG00000275788.1), Homo sapiens (human) Metazoan signal recognition particle RNA (ENSG00000275808.1), Homo sapiens (human) Metazoan signal recognition particle RNA (ENSG00000275975.1), Homo sapiens (human) Metazoan signal recognition particle RNA (ENSG00000275978.1), Homo sapiens (human) Metazoan signal recognition particle RNA (ENSG00000276096.1), Homo sapiens (human) Metazoan signal recognition particle RNA (ENSG00000276123.1), Homo sapiens (human) Metazoan signal recognition particle RNA (ENSG00000276213.1), Homo sapiens (human) Metazoan signal recognition particle RNA (ENSG00000276359.1), Homo sapiens (human) Metazoan signal recognition particle RNA (ENSG00000276396.1), Homo sapiens (human) Metazoan signal recognition particle RNA (ENSG00000276493.1), Homo sapiens (human) Metazoan signal recognition particle RNA (ENSG00000276525.1), Homo sapiens (human) Metazoan signal recognition particle RNA (ENSG00000276532.1), Homo sapiens (human) Metazoan signal recognition particle RNA (ENSG00000276645.1), Homo sapiens (human) Metazoan signal recognition particle RNA (ENSG00000276713.1), Homo sapiens (human) Metazoan signal recognition particle RNA (ENSG00000276782.1), Homo sapiens (human) Metazoan signal recognition particle RNA (ENSG00000276988.1), Homo sapiens (human) Metazoan signal recognition particle RNA (ENSG00000277118.1), Homo sapiens (human) Metazoan signal recognition particle RNA (ENSG00000277127.1), Homo sapiens (human) Metazoan signal recognition particle RNA (ENSG00000277141.1), Homo sapiens (human) Metazoan signal recognition particle RNA (ENSG00000277168.1), Homo sapiens (human) Metazoan signal recognition particle RNA (ENSG00000277233.1), Homo sapiens (human) Metazoan signal recognition particle RNA (ENSG00000277250.1), Homo sapiens (human) Metazoan signal recognition particle RNA (ENSG00000277308.1), Homo sapiens (human) Metazoan signal recognition particle RNA (ENSG00000277385.1),
Homo sapiens (human) Metazoan signal recognition particle RNA (ENSG00000277446.1), Homo sapiens (human) Metazoan signal recognition particle RNA (ENSG00000277473.1), Homo sapiens (human) Metazoan signal recognition particle RNA (ENSG00000277605.1), Homo sapiens (human) Metazoan signal recognition particle RNA (ENSG00000277668.1), Homo sapiens (human) Metazoan signal recognition particle RNA (ENSG00000277740.1), Homo sapiens (human) Metazoan signal recognition particle RNA (ENSG00000278100.1), Homo sapiens (human) Metazoan signal recognition particle RNA (ENSG00000278109.1), Homo sapiens (human) Metazoan signal recognition particle RNA (ENSG00000278250.1), Homo sapiens (human) Metazoan signal recognition particle RNA (ENSG00000278459.1), Homo sapiens (human) Metazoan signal recognition particle RNA (ENSG00000278640.1), Homo sapiens (human) Metazoan signal recognition particle RNA (ENSG00000278701.1), Homo sapiens (human) Metazoan signal recognition particle RNA (ENSG00000278702.1), Homo sapiens (human) Metazoan signal recognition particle RNA (ENSG00000278785.1), Homo sapiens (human) Metazoan signal recognition particle RNA (ENSG00000280502.1, ENSG00000281029.1), Homo sapiens (human) Metazoan signal recognition particle RNA (ENSG00000283438.1), Homo sapiens (human) Metazoan signal recognition particle RNA (ENSG00000283636.1), Homo sapiens (human) Metazoan signal recognition particle RNA (multiple genes), Homo sapiens (human) ncRNA, Homo sapiens (human) non-protein coding lnc-ASXL1-1:1, Homo sapiens (human) non-protein coding lnc-CREG1-3:5, Homo sapiens (human) non-protein coding lnc-ELMOD2-2:1, Homo sapiens (human) non-protein coding lnc-FNDC10-1:6, Homo sapiens (human) non-protein coding lnc-KIAA0930-1:7, Homo sapiens (human) non-protein coding lnc-LRR1-1:1, Homo sapiens (human) non-protein coding lnc-NCOA2-1:2,
Homo sapiens (human) non-protein coding lnc-SMTN-2:1, Homo sapiens (human) non-protein coding lnc-STX8-1:10, Homo sapiens (human) non-protein coding lnc-STX8-1:3, Homo sapiens (human) non-protein coding lnc-STX8-1:4, Homo sapiens (human) non-protein coding lnc-STX8-1:7, Homo sapiens (human) non-protein coding lnc-STX8-1:9, Homo sapiens (human) novel transcript, Homo sapiens (human) novel transcript, antisense to ARL15, Homo sapiens (human) novel transcript, antisense to SLC2A11, Homo sapiens long non-coding RNA NONHSAT192703.1, INTS6-AS1, JPX, LHFPL3-AS2, LINC00310, LINC00391, LINC00578, LINC01524, LINC02102, LINC02245, LINC02304, LINC02363, LINC03117, LOC100507443, LOC101928510, LOC105369631,
LOC105371143, LOC105371756, LOC105374041, LOC105374981, LOC105376325, LOC105377489, LOC105378179, LOC105378224, LOC107984704, LOC107984948, LOC107987043, LOC112268239, LOC124901404, LOC124903341, LOC124903629, LOC124903997, LOC124909475, MID1IP1-AS1, MIR217HG, RCAN2-DT, RN7SL1, RN7SL2, RN7SL3, SBF2-AS1, SDHAP2,
SEC24B-AS1, SNAP25-AS1, SNX3-AS1, TRPM7-DT, TSPOAP1-AS1, ZBED5-AS1

Complexes and other annotated entities (1453):
- 7S ribosomal RNA: involved in, IEA
- AQP4 antisense RNA 1: involved in, IEA
- ATOH7 (atonal bHLH transcription factor 7): involved in, IEA
- B4GALT1 antisense RNA 1: involved in, IEA
- BHLHE40 antisense RNA 1: involved in, IEA
- BHLHE40 antisense RNA 1 (BHLHE40-AS1): involved in, IEA
- colorectal neoplasia differentially expressed: involved in, IEA
- DCAF8 divergent transcript: involved in, IEA
- DDX25 antisense RNA 1 (DDX25-AS1): involved in, IEA
- EOGT divergent transcript (EOGT-DT): involved in, IEA
- FCHO2 divergent transcript, transcript variant 2 (FCHO2-DT): involved in, IEA
- FTX transcript, XIST regulator: involved in, IEA
- GJD2 divergent transcript: involved in, IEA
- GJD2 divergent transcript (GJD2-DT): involved in, IEA
- HELLP associated long non-coding RNA (HELLPAR): involved in, IEA
- Homo sapiens: involved in, IEA
- HSALNT0002133: involved in, IEA
- HSALNT0003187: involved in, IEA
- HSALNT0003474: involved in, IEA
- HSALNT0003630: involved in, IEA
- HSALNT0003661: involved in, IEA
- HSALNT0003763: involved in, IEA
- HSALNT0004427: involved in, IEA
- HSALNT0004453: involved in, IEA
- HSALNT0005336: involved in, IEA
- HSALNT0006048: involved in, IEA
- HSALNT0006049: involved in, IEA
- HSALNT0006848: involved in, IEA
- HSALNT0008339: involved in, IEA
- HSALNT0010207: involved in, IEA
- HSALNT0010620: involved in, IEA
- HSALNT0010651: involved in, IEA
- HSALNT0013051: involved in, IEA
- HSALNT0013330: involved in, IEA
- HSALNT0013331: involved in, IEA
- HSALNT0013332: involved in, IEA
- HSALNT0013333: involved in, IEA
- HSALNT0013334: involved in, IEA
- HSALNT0013335: involved in, IEA
- HSALNT0014229: involved in, IEA
- HSALNT0014431: involved in, IEA
- HSALNT0014920: involved in, IEA
- HSALNT0015056: involved in, IEA
- HSALNT0015093: involved in, IEA
- HSALNT0015843: involved in, IEA
- HSALNT0015844: involved in, IEA
- HSALNT0017286: involved in, IEA
- HSALNT0017287: involved in, IEA
- HSALNT0017288: involved in, IEA
- HSALNT0017439: involved in, IEA
- HSALNT0017440: involved in, IEA
- HSALNT0017441: involved in, IEA
- HSALNT0017442: involved in, IEA
- HSALNT0018607: involved in, IEA
- HSALNT0018853: involved in, IEA
- HSALNT0018854: involved in, IEA
- HSALNT0018855: involved in, IEA
- HSALNT0019529: involved in, IEA
- HSALNT0019538: involved in, IEA
- HSALNT0019872: involved in, IEA
- HSALNT0020314: involved in, IEA
- HSALNT0020315: involved in, IEA
- HSALNT0023780: involved in, IEA
- HSALNT0023781: involved in, IEA
- HSALNT0025072: involved in, IEA
- HSALNT0025119: involved in, IEA
- HSALNT0028995: involved in, IEA
- HSALNT0028996: involved in, IEA
- HSALNT0028997: involved in, IEA
- HSALNT0029208: involved in, IEA
- HSALNT0031174: involved in, IEA
- HSALNT0031304: involved in, IEA
- HSALNT0031966: involved in, IEA
- HSALNT0032504: involved in, IEA
- HSALNT0032507: involved in, IEA
- HSALNT0032786: involved in, IEA
- HSALNT0032898: involved in, IEA
- HSALNT0032899: involved in, IEA
- HSALNT0034762: involved in, IEA
- HSALNT0034994: involved in, IEA
- HSALNT0035051: involved in, IEA
- HSALNT0035052: involved in, IEA
- HSALNT0035053: involved in, IEA
- HSALNT0035054: involved in, IEA
- HSALNT0035752: involved in, IEA
- HSALNT0035900: involved in, IEA
- HSALNT0036051: involved in, IEA
- HSALNT0036052: involved in, IEA
- HSALNT0036053: involved in, IEA
- HSALNT0036054: involved in, IEA
- HSALNT0036055: involved in, IEA
- HSALNT0037853: involved in, IEA
- HSALNT0038544: involved in, IEA
- HSALNT0040204: involved in, IEA
- HSALNT0044291: involved in, IEA
- HSALNT0044842: involved in, IEA
- HSALNT0045958: involved in, IEA
- HSALNT0046444: involved in, IEA
- HSALNT0046484: involved in, IEA
- HSALNT0046485: involved in, IEA
- HSALNT0046486: involved in, IEA
- HSALNT0047868: involved in, IEA
- HSALNT0048506: involved in, IEA
- HSALNT0050357: involved in, IEA
- HSALNT0050358: involved in, IEA
- HSALNT0050359: involved in, IEA
- HSALNT0050360: involved in, IEA
- HSALNT0050361: involved in, IEA
- HSALNT0050362: involved in, IEA
- HSALNT0050363: involved in, IEA
- HSALNT0050364: involved in, IEA
- HSALNT0051488: involved in, IEA
- HSALNT0051515: involved in, IEA
- HSALNT0051516: involved in, IEA
- HSALNT0052778: involved in, IEA
- HSALNT0054143: involved in, IEA
- HSALNT0054322: involved in, IEA
- HSALNT0056425: involved in, IEA
- HSALNT0057591: involved in, IEA
- HSALNT0058900: involved in, IEA
- HSALNT0059154: involved in, IEA
- HSALNT0059421: involved in, IEA
- HSALNT0060461: involved in, IEA
- HSALNT0062459: involved in, IEA
- HSALNT0065933: involved in, IEA
- HSALNT0065934: involved in, IEA
- HSALNT0066507: involved in, IEA
- HSALNT0067376: involved in, IEA
- HSALNT0070603: involved in, IEA
- HSALNT0071479: involved in, IEA
- HSALNT0071765: involved in, IEA
- HSALNT0071778: involved in, IEA
- HSALNT0072042: involved in, IEA
- HSALNT0072451: involved in, IEA
- HSALNT0072612: involved in, IEA
- HSALNT0075575: involved in, IEA
- HSALNT0080492: involved in, IEA
- HSALNT0080844: involved in, IEA
- HSALNT0081341: involved in, IEA
- HSALNT0081854: involved in, IEA
- HSALNT0089175: involved in, IEA
- HSALNT0090127: involved in, IEA
- HSALNT0090991: involved in, IEA
- HSALNT0093718: involved in, IEA
- HSALNT0094499: involved in, IEA
- HSALNT0094675: involved in, IEA
- HSALNT0096488: involved in, IEA
- HSALNT0096543: involved in, IEA
- HSALNT0097747: involved in, IEA
- HSALNT0097754: involved in, IEA
- HSALNT0097755: involved in, IEA
- HSALNT0097762: involved in, IEA
- HSALNT0097763: involved in, IEA
- HSALNT0098872: involved in, IEA
- HSALNT0099569: involved in, IEA
- HSALNT0100309: involved in, IEA
- HSALNT0100612: involved in, IEA
- HSALNT0103414: involved in, IEA
- HSALNT0103415: involved in, IEA
- HSALNT0103416: involved in, IEA
- HSALNT0104061: involved in, IEA
- HSALNT0109717: involved in, IEA
- HSALNT0110289: involved in, IEA
- HSALNT0110835: involved in, IEA
- HSALNT0110836: involved in, IEA
- HSALNT0112267: involved in, IEA
- HSALNT0112870: involved in, IEA
- HSALNT0113440: involved in, IEA
- HSALNT0114972: involved in, IEA
- HSALNT0114973: involved in, IEA
- HSALNT0114974: involved in, IEA
- HSALNT0114975: involved in, IEA
- HSALNT0114976: involved in, IEA
- HSALNT0114977: involved in, IEA
- HSALNT0114978: involved in, IEA
- HSALNT0121526: involved in, IEA
- HSALNT0124211: involved in, IEA
- HSALNT0125622: involved in, IEA
- HSALNT0126057: involved in, IEA
- HSALNT0126059: involved in, IEA
- HSALNT0126184: involved in, IEA
- HSALNT0126185: involved in, IEA
- HSALNT0126186: involved in, IEA
- HSALNT0126187: involved in, IEA
- HSALNT0126188: involved in, IEA
- HSALNT0126189: involved in, IEA
- HSALNT0126800: involved in, IEA
- HSALNT0126801: involved in, IEA
- HSALNT0126802: involved in, IEA
- HSALNT0126803: involved in, IEA
- HSALNT0128960: involved in, IEA
- HSALNT0129867: involved in, IEA
- HSALNT0129868: involved in, IEA
- HSALNT0130360: involved in, IEA
- HSALNT0132283: involved in, IEA
- HSALNT0133129: involved in, IEA
- HSALNT0133130: involved in, IEA
- HSALNT0134237: involved in, IEA
- HSALNT0135189: involved in, IEA
- HSALNT0137805: involved in, IEA
- HSALNT0137806: involved in, IEA
- HSALNT0138384: involved in, IEA
- HSALNT0138385: involved in, IEA
- HSALNT0138386: involved in, IEA
- HSALNT0138402: involved in, IEA
- HSALNT0138445: involved in, IEA
- HSALNT0139356: involved in, IEA
- HSALNT0142666: involved in, IEA
- HSALNT0145135: involved in, IEA
- HSALNT0145541: involved in, IEA
- HSALNT0145542: involved in, IEA
- HSALNT0145980: involved in, IEA
- HSALNT0147372: involved in, IEA
- HSALNT0147373: involved in, IEA
- HSALNT0147374: involved in, IEA
- HSALNT0147375: involved in, IEA
- HSALNT0147376: involved in, IEA
- HSALNT0147377: involved in, IEA
- HSALNT0148513: involved in, IEA
- HSALNT0149334: involved in, IEA
- HSALNT0149559: involved in, IEA
- HSALNT0153750: involved in, IEA
- HSALNT0154335: involved in, IEA
- HSALNT0154956: involved in, IEA
- HSALNT0155250: involved in, IEA
- HSALNT0155545: involved in, IEA
- HSALNT0155553: involved in, IEA
- HSALNT0155554: involved in, IEA
- HSALNT0155555: involved in, IEA
- HSALNT0155646: involved in, IEA
- HSALNT0156736: involved in, IEA
- HSALNT0156737: involved in, IEA
- HSALNT0156738: involved in, IEA
- HSALNT0158337: involved in, IEA
- HSALNT0159042: involved in, IEA
- HSALNT0160969: involved in, IEA
- HSALNT0161095: involved in, IEA
- HSALNT0161096: involved in, IEA
- HSALNT0162868: involved in, IEA
- HSALNT0162869: involved in, IEA
- HSALNT0162876: involved in, IEA
- HSALNT0162877: involved in, IEA
- HSALNT0162879: involved in, IEA
- HSALNT0168115: involved in, IEA
- HSALNT0169554: involved in, IEA
- HSALNT0174654: involved in, IEA
- HSALNT0175542: involved in, IEA
- HSALNT0175986: involved in, IEA
- HSALNT0176456: involved in, IEA
- HSALNT0178386: involved in, IEA
- HSALNT0179771: involved in, IEA
- HSALNT0184549: involved in, IEA
- HSALNT0184938: involved in, IEA
- HSALNT0185786: involved in, IEA
- HSALNT0186289: involved in, IEA
- HSALNT0186295: involved in, IEA
- HSALNT0187941: involved in, IEA
- HSALNT0188939: involved in, IEA
- HSALNT0191107: involved in, IEA
- HSALNT0191980: involved in, IEA
- HSALNT0193332: involved in, IEA
- HSALNT0194039: involved in, IEA
- HSALNT0194573: involved in, IEA
- HSALNT0196067: involved in, IEA
- HSALNT0196355: involved in, IEA
- HSALNT0198280: involved in, IEA
- HSALNT0198312: involved in, IEA
- HSALNT0198553: involved in, IEA
- HSALNT0198803: involved in, IEA
- HSALNT0200438: involved in, IEA
- HSALNT0200505: involved in, IEA
- HSALNT0200592: involved in, IEA
- HSALNT0203317: involved in, IEA
- HSALNT0205815: involved in, IEA
- HSALNT0205817: involved in, IEA
- HSALNT0210605: involved in, IEA
- HSALNT0211627: involved in, IEA
- HSALNT0212450: involved in, IEA
- HSALNT0216139: involved in, IEA
- HSALNT0216143: involved in, IEA
- HSALNT0216827: involved in, IEA
- HSALNT0217135: involved in, IEA
- HSALNT0218398: involved in, IEA
- HSALNT0218402: involved in, IEA
- HSALNT0218404: involved in, IEA
- HSALNT0219168: involved in, IEA
- HSALNT0224460: involved in, IEA
- HSALNT0224776: involved in, IEA
- HSALNT0225682: involved in, IEA
- HSALNT0226148: involved in, IEA
- HSALNT0226866: involved in, IEA
- HSALNT0226868: involved in, IEA
- HSALNT0226877: involved in, IEA
- HSALNT0226878: involved in, IEA
- HSALNT0227450: involved in, IEA
- HSALNT0228377: involved in, IEA
- HSALNT0228487: involved in, IEA
- HSALNT0229061: involved in, IEA
- HSALNT0229222: involved in, IEA
- HSALNT0229419: involved in, IEA
- HSALNT0229539: involved in, IEA
- HSALNT0231553: involved in, IEA
- HSALNT0231901: involved in, IEA
- HSALNT0232586: involved in, IEA
- HSALNT0232855: involved in, IEA
- HSALNT0233172: involved in, IEA
- HSALNT0233173: involved in, IEA
- HSALNT0236029: involved in, IEA
- HSALNT0236139: involved in, IEA
- HSALNT0236883: involved in, IEA
- HSALNT0237248: involved in, IEA
- HSALNT0238601: involved in, IEA
- HSALNT0238851: involved in, IEA
- HSALNT0241160: involved in, IEA
- HSALNT0241236: involved in, IEA
- HSALNT0241237: involved in, IEA
- HSALNT0241453: involved in, IEA
- HSALNT0242288: involved in, IEA
- HSALNT0242866: involved in, IEA
- HSALNT0242867: involved in, IEA
- HSALNT0242868: involved in, IEA
- HSALNT0242869: involved in, IEA
- HSALNT0243106: involved in, IEA
- HSALNT0243107: involved in, IEA
- HSALNT0243110: involved in, IEA
- HSALNT0243112: involved in, IEA
- HSALNT0243143: involved in, IEA
- HSALNT0243144: involved in, IEA
- HSALNT0243543: involved in, IEA
- HSALNT0245220: involved in, IEA
- HSALNT0246529: involved in, IEA
- HSALNT0246530: involved in, IEA
- HSALNT0247609: involved in, IEA
- HSALNT0249085: involved in, IEA
- HSALNT0250594: involved in, IEA
- HSALNT0250595: involved in, IEA
- HSALNT0250596: involved in, IEA
- HSALNT0250597: involved in, IEA
- HSALNT0250796: involved in, IEA
- HSALNT0251272: involved in, IEA
- HSALNT0251273: involved in, IEA
- HSALNT0251274: involved in, IEA
- HSALNT0251920: involved in, IEA
- HSALNT0252758: involved in, IEA
- HSALNT0253021: involved in, IEA
- HSALNT0254133: involved in, IEA
- HSALNT0254134: involved in, IEA
- HSALNT0254269: involved in, IEA
- HSALNT0255207: involved in, IEA
- HSALNT0255692: involved in, IEA
- HSALNT0255792: involved in, IEA
- HSALNT0256189: involved in, IEA
- HSALNT0256325: involved in, IEA
- HSALNT0256618: involved in, IEA
- HSALNT0258054: involved in, IEA
- HSALNT0258055: involved in, IEA
- HSALNT0258085: involved in, IEA
- HSALNT0258613: involved in, IEA
- HSALNT0260363: involved in, IEA
- HSALNT0260364: involved in, IEA
- HSALNT0260365: involved in, IEA
- HSALNT0261001: involved in, IEA
- HSALNT0261256: involved in, IEA
- HSALNT0262158: involved in, IEA
- HSALNT0263134: involved in, IEA
- HSALNT0263152: involved in, IEA
- HSALNT0264096: involved in, IEA
- HSALNT0264233: involved in, IEA
- HSALNT0264234: involved in, IEA
- HSALNT0264236: involved in, IEA
- HSALNT0264237: involved in, IEA
- HSALNT0264238: involved in, IEA
- HSALNT0264239: involved in, IEA
- HSALNT0264687: involved in, IEA
- HSALNT0264855: involved in, IEA
- HSALNT0264856: involved in, IEA
- HSALNT0264972: involved in, IEA
- HSALNT0265203: involved in, IEA
- HSALNT0266416: involved in, IEA
- HSALNT0266737: involved in, IEA
- HSALNT0267115: involved in, IEA
- HSALNT0267117: involved in, IEA
- HSALNT0267718: involved in, IEA
- HSALNT0267964: involved in, IEA
- HSALNT0268028: involved in, IEA
- HSALNT0268645: involved in, IEA
- HSALNT0270811: involved in, IEA
- HSALNT0272982: involved in, IEA
- HSALNT0274326: involved in, IEA
- HSALNT0274327: involved in, IEA
- HSALNT0275069: involved in, IEA
- HSALNT0275139: involved in, IEA
- HSALNT0275626: involved in, IEA
- HSALNT0275648: involved in, IEA
- HSALNT0275840: involved in, IEA
- HSALNT0277073: involved in, IEA
- HSALNT0277175: involved in, IEA
- HSALNT0278059: involved in, IEA
- HSALNT0278924: involved in, IEA
- HSALNT0279328: involved in, IEA
- HSALNT0279603: involved in, IEA
- HSALNT0279714: involved in, IEA
- HSALNT0280529: involved in, IEA
- HSALNT0280568: involved in, IEA
- HSALNT0280569: involved in, IEA
- HSALNT0280570: involved in, IEA
- HSALNT0281429: involved in, IEA
- HSALNT0281430: involved in, IEA
- HSALNT0281843: involved in, IEA
- HSALNT0282561: involved in, IEA
- HSALNT0282563: involved in, IEA
- HSALNT0283120: involved in, IEA
- HSALNT0283758: involved in, IEA
- HSALNT0284543: involved in, IEA
- HSALNT0284782: involved in, IEA
- HSALNT0286060: involved in, IEA
- HSALNT0286798: involved in, IEA
- HSALNT0287368: involved in, IEA
- HSALNT0287549: involved in, IEA
- HSALNT0287588: involved in, IEA
- HSALNT0287708: involved in, IEA
- HSALNT0287710: involved in, IEA
- HSALNT0289689: involved in, IEA
- HSALNT0290209: involved in, IEA
- HSALNT0291079: involved in, IEA
- HSALNT0291833: involved in, IEA
- HSALNT0291834: involved in, IEA
- HSALNT0293649: involved in, IEA
- HSALNT0294911: involved in, IEA
- HSALNT0295326: involved in, IEA
- HSALNT0295327: involved in, IEA
- HSALNT0295901: involved in, IEA
- HSALNT0296146: involved in, IEA
- HSALNT0299232: involved in, IEA
- HSALNT0299253: involved in, IEA
- HSALNT0301175: involved in, IEA
- HSALNT0301176: involved in, IEA
- HSALNT0302356: involved in, IEA
- HSALNT0303034: involved in, IEA
- HSALNT0303566: involved in, IEA
- HSALNT0304456: involved in, IEA
- HSALNT0310060: involved in, IEA
- HSALNT0310061: involved in, IEA
- HSALNT0310062: involved in, IEA
- HSALNT0310063: involved in, IEA
- HSALNT0310064: involved in, IEA
- HSALNT0310073: involved in, IEA
- HSALNT0310074: involved in, IEA
- HSALNT0310075: involved in, IEA
- HSALNT0314946: involved in, IEA
- HSALNT0316956: involved in, IEA
- HSALNT0317193: involved in, IEA
- HSALNT0317341: involved in, IEA
- HSALNT0318537: involved in, IEA
- HSALNT0324030: involved in, IEA
- HSALNT0329183: involved in, IEA
- HSALNT0330376: involved in, IEA
- HSALNT0331649: involved in, IEA
- HSALNT0331651: involved in, IEA
- HSALNT0332044: involved in, IEA
- HSALNT0332045: involved in, IEA
- HSALNT0335111: involved in, IEA
- HSALNT0337204: involved in, IEA
- HSALNT0342445: involved in, IEA
- HSALNT0342450: involved in, IEA
- HSALNT0342453: involved in, IEA
- HSALNT0342456: involved in, IEA
- HSALNT0344573: involved in, IEA
- HSALNT0346372: involved in, IEA
- HSALNT0346373: involved in, IEA
- HSALNT0347627: involved in, IEA
- HSALNT0347661: involved in, IEA
- HSALNT0350708: involved in, IEA
- HSALNT0351099: involved in, IEA
- HSALNT0351359: involved in, IEA
- HSALNT0351636: involved in, IEA
- HSALNT0354348: involved in, IEA
- HSALNT0354349: involved in, IEA
- HSALNT0354350: involved in, IEA
- HSALNT0354356: involved in, IEA
- HSALNT0354357: involved in, IEA
- HSALNT0354456: involved in, IEA
- HSALNT0354502: involved in, IEA
- HSALNT0354504: involved in, IEA
- HSALNT0354952: involved in, IEA
- HSALNT0355251: involved in, IEA
- HSALNT0357068: involved in, IEA
- HSALNT0357374: involved in, IEA
- HSALNT0360255: involved in, IEA
- HSALNT0360880: involved in, IEA
- HSALNT0360881: involved in, IEA
- HSALNT0361541: involved in, IEA

GO term: SRP-dependent cotranslational protein targeting to membrane, signal sequence recognition
The process in which SRP binds to the signal peptide in a nascent protein, causing protein elongation to pause, during cotranslational membrane targeting.
Identifier: GO:0006617
Synonyms: signal sequence recognition during SRP-dependent cotranslational protein targeting to membrane; SRP-dependent cotranslational membrane targeting, signal sequence recognition; SRP-dependent cotranslational protein-membrane targeting, signal sequence recognition
Parent terms: is a protein-containing complex assembly; part of SRP-dependent cotranslational protein targeting to membrane
